GeneRIF Biological Term Annotations
Organism: Homo sapiens
Source: Harmonizome
Statements describing functions of genes distilled from biomedical publications

CMKLR1, KLK7, RARRES2 (prochemerin)
CGB1, CGB2 (cgb2)
GPER1, MYOC (hgih)
BNC2, GSC, SORCS1, WDR72 (wdr72)
IRS1, PRKCZ (ser318)
CEP350, CEP43 (cap350)
IL6, SCUBE1, TNF (cchf)
ARAP2, ARF6, RHOA, SMAP1 (arf6gap)
CLPTM1L, KRAS, TERT (clptm1l; CLPTM1-like.  (NCBI Entrez Gene Database, 81037))
EDN1, SLC6A4 (cvr)
CYP3A4, NCOA1, NR1I2 (r381w)
HMGCS1, HMGCS2 (hhmgcs1)
ALDOA, EEF2, ENO1, GAPDH, HNRNPA2B1, STK11 (g361)
LILRB1, OSCAR (hoscar)
CD22, MAN2C1, SH2D1A (bjab; The malignant human B-cell-line BJAB is a EBV-negative Burkitt-like lymphoma cell line. (Experimental Factor Ontology, EFO_0002815))
CLMP, MAGI1 (eightexon)
ITGAL, ITGAM, ITGB2 (alpham)
MALAT1, PTBP2, SFPQ (sfpqdetached)
DYSF, GLA (endeavors)
PTEN, SERPINB5, TP53 (ptenp53mapsin)
BLM, RMI1, TOP3A (blmtop3armi1)
HORMAD1, HORMAD2 (rs718772)
ABCG5, ABCG8 (phytosterols)
CERK, ST8SIA1, UGT8 (pathohistological)
HIF1A, MIR21 (hif1alphamir21)
PLAT, PLAU, PLAUR, SERPINE1 (urokinasepa)
MLEC, RPN1 (malectin)
CRYAA, CRYAB (dithiothreitolinduced)
HCN1, PEX5L (trip8b)
FPR1, FPR2 (f2pal10)
